GOBP_CHOLESTEROL_STORAGE
Homo sapiens, MSigDB 2026.2.Hs, GO biological process

cholesterol storage

Exact source: GO:0010878

Members (20):
ABCA1, ABCG1, APOB, CD36, CES1, EHD1, LPL, MIR144, MIR146A, MSR1, NR1H2, NR1H3, PPARA, PPARG, SCARB1, SOAT1, SREBF2, STARD4, TREM2, TTC39B
